Organism: Drosophila melanogaster
Source: FlyEnrichr library GO Biological Process 2018
Set type: genes annotated to a Gene Ontology biological process

Genes (20):
Wbp2, Hipk, chico, pcm, kis, ssp, InR, vito, bchs, Akt, ebi, jub, S6k, Desat1, Zyx, Pdk1, Pi3K92E, dachs, Ilp2, Myc

Set: positive regulation of organ growth (GO:0046622)
